Organism: Pseudomonas aeruginosa PAO1
Source: Gene Ontology annotations
Aspect: molecular function
Evidence codes: IBA biological aspect of ancestor; IEA electronic annotation

Genes annotated directly (4):
- PA3468 (hypothetical protein): enables, IEA; IBA
- PA5022 (potassium efflux protein KefA): enables, IBA; IEA
- mscL: enables, IEA; IBA
- PA1408 (hypothetical protein): enables, IBA; IEA

Genes annotated directly: enables, IEA (5):
- cmpX (hypothetical protein)
- PA4394 (hypothetical protein)
- PA4925 (hypothetical protein)
- PA5121 (hypothetical protein)
- PA5251 (hypothetical protein)

GO term: mechanosensitive monoatomic ion channel activity
Enables the transmembrane transfer of an monoatomic ion by a channel that opens in response to a mechanical stress.
Identifier: GO:0008381
Synonyms: mechanically gated channel activity; mechanically-gated channel activity; mechanically-gated ion channel activity
Parent terms: is a monoatomic ion channel activity; is a gated channel activity
